# decreased glutathione level

Organism: Mus musculus
Source: Mouse Genome Informatics, Mammalian Phenotype annotations of single-gene genotypes

reduction in the amount of a tripeptide compound consisting of glutamic acid attached via its side chain to the N-terminus of cysteinylglycine

Genes whose perturbation gives this phenotype (8):
- Aldh1l2 (aldehyde dehydrogenase 1 family, member L2): Aldh1l2<tm2e(KOMP)Wtsi>/Aldh1l2<tm2e(KOMP)Wtsi> PMID:33168096
- Nfe2l2 (nuclear factor, erythroid derived 2, like 2): Nfe2l2<tm1Ywk>/Nfe2l2<tm1Ywk> PMID:20692336
- Gclm (glutamate-cysteine ligase, modifier subunit): Gclm<tm1Tjka>/Gclm<tm1Tjka> PMID:26083875
- Pon3 (paraoxonase 3): Pon3<tm1Lus>/Pon3<tm1Lus> PMID:22441669
- Ggt1 (gamma-glutamyltransferase 1): Ggt1<enu1>/Ggt1<enu1> PMID:9139708
- Cth (cystathionine gamma lyase): Cth<tm1Iish>/Cth<tm1Iish> PMID:20566639
- Coxfa4l3 (cytochrome c oxidase associated subunit FA4L3): AA467197<em1Nyam>/AA467197<em1Nyam> PMID:38296961
- Lias (lipoic acid synthetase): Lias<tm1Mae>/Lias<+> PMID:16135825

Further genes annotated to more specific terms (1):
- Slc38a2 (solute carrier family 38, member 2)

Identifier: MP:0012604
Synonyms: decreased GSH level; reduced glutathione level; reduced GSH level
Parent terms: is a abnormal glutathione level
Child terms with annotated genes: decreased kidney glutathione level (1)
